Relations of Homo sapiens NRXN1 in curated interaction databases, through Pathway Commons

NRXN1 interacts with AFDN (BioGRID) [PMID 9707552]; AKAP9 (HPRD) [PMID 12421765]; APBA1 (HPRD) [PMID 11036064]; APBA2 (HPRD) [PMID 11036064]; ARHGAP10 (IntAct/BioGRID) [PMID 27173435]; ARHGAP26 (IntAct/BioGRID) [PMID 27173435]; ATP13A2 (BioGRID) [PMID 22645275]; CASK (HPRD) [PMID 8786425]; DENND4A (HPRD) [PMID 11243866]; ELOA (IntAct/BioGRID) [PMID 27173435]; KALRN (IntAct) [PMID 31801062]; MACF1 (IntAct/BioGRID/HPRD) [PMID 12421765]; MAPT (IntAct) [PMID 35063084]; MYO16 (IntAct/BioGRID/HPRD) [PMID 12421765]; NLGN1 (BioGRID/HPRD) [PMID 8576240, 12796785, 14522992]; NLGN2 (BioGRID/HPRD) [PMID 8576240]; NLGN3 (BioGRID/HPRD) [PMID 8576240]; NXPH1 (HPRD) [PMID 8699246]; NXPH2 (HPRD) [PMID 8699246]; NXPH3 (HPRD) [PMID 9856994]; PDZD2 (IntAct/BioGRID) [PMID 12421765]; PPIA (BIND); PRKDC (IntAct/BioGRID) [PMID 30021884]; PTPRT (IntAct) [PMID 19816407]; RPH3A (HPRD) [PMID 8901523].
NRXN1 interacts with SDCBP (BIND) [PMID 11152476]; SDCBP2 (HPRD) [PMID 11152476]; SIPA1L1 (IntAct/BioGRID/HPRD) [PMID 12421765]; SYT1 (HPRD) [PMID 11243866]; SYT13 (BioGRID/HPRD) [PMID 11171101]; SYT2 (HPRD) [PMID 8901523]; SYT4 (HPRD) [PMID 8901523]; SYT5 (HPRD) [PMID 8901523]; SYT6 (HPRD) [PMID 8901523]; SYT7 (HPRD) [PMID 8901523]; SYT9 (HPRD) [PMID 8901523]; SYTL1 (HPRD) [PMID 11243866]; SYTL3 (HPRD) [PMID 11243866]; TRIO (IntAct) [PMID 31801062]; TULP1 (IntAct/BioGRID) [PMID 27173435].
NRXN1 is affected by calcium(2+) (IntAct) [PMID 14681455, 16242404, 17582332, 18006501, 18084303, 18093522 and 4 more].
NRXN1 is in a complex with NLGN1 (IntAct/CORUM) [PMID 14681455, 16242404, 17582332, 18006501, 18084303, 18093522 and 5 more].